Organism: Homo sapiens
Source: Enrichr library PFOCR Pathways 2023
Set type: genes read from a pathway figure of a published paper
Resource: https://pfocr.wikipathways.org/

Genes (9):
- CD14 (CD14 molecule)
- FOS (Fos proto-oncogene, AP-1 transcription factor subunit)
- JUN (Jun proto-oncogene, AP-1 transcription factor subunit)
- MAL (mal, T cell differentiation protein (MAL blood group))
- SIGIRR (single Ig and TIR domain containing)
- TAB3 (TGF-beta activated kinase 1 (MAP3K7) binding protein 3)
- TLR2 (toll like receptor 2)
- TLR4 (toll like receptor 4)
- TNF (tumor necrosis factor)

Gene list: PMC3890654 F2
Study: PMC3890654
